Gene list: CHEMBL:CHEMBL602213
Species: Homo sapiens
Database: Harmonizome dataset DGIdb Drug Targets 2026
Link: https://dgidb.org/results?searchType=drug&searchTerms=CHEMBL:CHEMBL602213
Set type: drug
Association: protein-drug associations by data aggregation and curation
Measurement: association by data aggregation

Genes (8):
APBA1 CACNA1B ALOX15 POLB BAZ2B HSD17B10 KDM4A VDR
